Diclofenac sodium
Homo sapiens, DSigDB

Evidence: PubChem bioassay activity

Targets (7):
- AR (androgen receptor): Ratio Potency (uM) 33.3603 uM
- CYP2C9 (cytochrome P450 family 2 subfamily C member 9): Potency 1.5849 uM; Potency 7.9433 uM
- CYP3A4 (cytochrome P450 family 3 subfamily A member 4): Potency 10.0 uM
- ESR1 (estrogen receptor 1): Potency 0.0007 uM
- HIF1A (hypoxia inducible factor 1 subunit alpha): Potency 6.3096 uM; Potency 25.1189 uM
- PPARG (peroxisome proliferator activated receptor gamma): Potency 3.8895 uM; Potency 11.8823 uM
- SLC5A7 (solute carrier family 5 member 7)
